# mir-154

Organism: Sus scrofa
Source: miEAA, miRBase Family precursor

microRNAs (6):
- ssc-mir-323
- ssc-mir-369
- ssc-mir-381
- ssc-mir-382
- ssc-mir-487b
- ssc-mir-494
